inositol phosphate metabolic process
Homo sapiens, Gene Ontology annotations

The chemical reactions and pathways involving inositol phosphate, 1,2,3,4,5,6-cyclohexanehexol, with one or more phosphate groups attached.

Identifier: GO:0043647
Synonyms: inositol phosphate metabolism
Parent terms: is a organophosphate metabolic process; is a polyol metabolic process
Child terms with annotated genes: inositol trisphosphate metabolic process (5); inositol phosphate biosynthetic process (11); diphosphoinositol polyphosphate metabolic process (5); inositol phosphate catabolic process (6)
Aspect: biological process
Evidence codes: IDA direct assay; IEA electronic annotation; TAS traceable author statement

Genes annotated directly (4):
- GALR2 (galanin receptor 2): involved in, IEA
- PLEK (pleckstrin): involved in, IDA PMID:8999861
- INPP5A (inositol polyphosphate-5-phosphatase A): involved in, IDA (part of negative regulation of calcium-mediated signaling) PMID:8999861; TAS
- IP6K2 (inositol hexakisphosphate kinase 2): involved in, IDA PMID:30624931; TAS; IEA

Genes annotated directly: involved in, TAS (6):
INPP4A, MINPP1, INPP4B, IPPK, SYNJ1, INPP5J

Genes annotated directly: involved in, TAS; IEA (10):
- OCRL (OCRL inositol polyphosphate-5-phosphatase)
- ITPKB (inositol-trisphosphate 3-kinase B)
- ITPKC (inositol-trisphosphate 3-kinase C)
- PPIP5K2 (diphosphoinositol pentakisphosphate kinase 2)
- IP6K3 (inositol hexakisphosphate kinase 3)
- INPP5B (inositol polyphosphate-5-phosphatase B)
- PPIP5K1 (diphosphoinositol pentakisphosphate kinase 1)
- ITPKA (inositol-trisphosphate 3-kinase A)
- IP6K1 (inositol hexakisphosphate kinase 1)
- IPMK (inositol polyphosphate multikinase)

Further genes annotated to more specific terms (9):
SCP2, NUDT10, NUDT11, NTSR1, NUDT3, ITPK1, NUDT4B, PLCB1, NUDT4
